GO term: nitrite reductase (cytochrome, ammonia-forming) activity
Species: Escherichia coli K-12
Database: Gene Ontology annotations
Description: Catalysis of the reaction: 6 Fe(III)-[cytochrome c] + NH4+ + 2 H2O = 6 Fe(II)-[cytochrome c] + nitrite + 8 H+.
Identifier: GO:0042279
Synonyms: cytochrome c nitrite reductase activity; multiheme nitrite reductase activity
Parent terms: is a oxidoreductase activity, acting on other nitrogenous compounds as donors, cytochrome as acceptor; is a nitrite reductase activity
Aspect: molecular function
Evidence codes: EXP inferred from experiment; IBA biological aspect of ancestor; IDA direct assay; IEA electronic annotation; IMP mutant phenotype

Genes annotated directly (4):
- nrfA (cytochrome c552 nitrite reductase): enables, EXP PMID:11863430; EXP PMID:18311941; EXP PMID:20629638; IDA PMID:3002798; 4 more
- nrfB (periplasmic nitrite reductase penta-heme c-type cytochrome): enables, IMP PMID:8057835
- nrfC (putative menaquinol-cytochrome c reductase 4Fe-4S subunit): enables, IMP PMID:8057835; IBA
- ydhX (putative 4Fe-4S ferredoxin-like protein YdhX): enables, IBA
